dna-directed rna polymerase i complex
Homo sapiens, Harmonizome dataset COMPARTMENTS Curated Protein Localization Evidence Scores

RNA polymerase I, one of three nuclear DNA-directed RNA polymerases found in all eukaryotes, is a multisubunit complex; typically it produces rRNAs. Two large subunits comprise the most conserved portion including the catalytic site and share similarity with other eukaryotic and bacterial multisubunit RNA polymerases. The remainder of the complex is composed of smaller subunits (generally ten or more), some of which are also found in RNA polymerase III and others of which are also found in RNA polymerases II and III. Although the core is competent to mediate ribonucleic acid synthesis, it requires additional factors to select the appropriate template. (Gene Ontology, GO_0005736)

Set type: cellular component
Association: protein-cellular component associations by integrating evidence from manual literature curation
Measurement: association by literature curation

Genes (12):
- POLR1C (RNA polymerase I and III subunit C)
- POLR1F (RNA polymerase I subunit F)
- POLR2K (RNA polymerase II, I and III subunit K)
- POLR2H (RNA polymerase II, I and III subunit H)
- POLR2L (RNA polymerase II, I and III subunit L)
- POLR2F (RNA polymerase II, I and III subunit F)
- POLR2E (RNA polymerase II, I and III subunit E)
- POLR1H (RNA polymerase I subunit H)
- POLR1E (RNA polymerase I subunit E)
- POLR1D (RNA polymerase I and III subunit D)
- POLR1A (RNA polymerase I subunit A)
- POLR1G (RNA polymerase I subunit G)
